# vacuolar transport (GO:0007034)

Organism: Drosophila melanogaster
Source: FlyEnrichr library GO Biological Process GeneRIF Predicted zscore
Set type: genes predicted for the term from their co-expression with genes already linked to it

Genes (12):
Src42A, Cyfip, RNaseZ, kug, Sym, Dark, kuz, Ge-1, Map205, Pak3, mei-41, Hem
